apical constriction
Drosophila melanogaster, Gene Ontology annotations

The actin-mediated process that results in the contraction of the apical end of a polarized columnar epithelial cell.

Identifier: GO:0003383
Parent terms: is a actin-mediated cell contraction; part of epithelial cell morphogenesis
Child terms with annotated genes: apical constriction involved in gastrulation (9)
Aspect: biological process
Evidence codes: IBA biological aspect of ancestor; IMP mutant phenotype; TAS traceable author statement

Genes annotated directly (18):
- alpha-Cat (alpha Catenin): involved in, IMP (part of dorsal closure, amnioserosa morphology change) PMID:27831494
- crb (crumbs): involved in, IMP PMID:28263180
- dia (diaphanous): involved in, IMP PMID:19934015; IMP PMID:28263180
- dyl (dusky-like): involved in, IMP PMID:20152178
- fog (folded gastrulation): involved in, IMP PMID:28263180
- m (miniature): involved in, IMP PMID:20152178; IBA
- mey (morpheyus): involved in, IMP PMID:20152178
- neo (neyo): involved in, IMP PMID:20152178
- nyo (nyobe): involved in, IMP PMID:20152178
- Rho1 (Rho1): involved in, IMP PMID:35876688
- Rok (Rho kinase): involved in, TAS PMID:35876688
- Shrm (Shroom): involved in, IMP PMID:20549743; IMP PMID:22493320
- sktl (skittles): acts upstream of positive effect, IMP PMID:24768049
- sqh (spaghetti squash): involved in, TAS PMID:35876688
- tyn (trynity): involved in, IMP PMID:20152178
- upd1 (unpaired 1): involved in, IMP PMID:19934015
- WASp (WASp): involved in, IMP PMID:19934015
- zye (zye): involved in, IMP PMID:20152178; IBA

Further genes annotated to more specific terms (6):
- Gprk2 (G protein-coupled receptor kinase 2)
- RhoGAP71E (Rho GTPase activating protein at 71E)
- RhoGEF2 (Rho guanine nucleotide exchange factor 2)
- smog (smog)
- cta (concertina)
- Traf4 (TNF-receptor-associated factor 4)
